Htt (huntingtin)
Mus musculus, RegNetwork

Targets (111):
Axin1, Spag1, Optn, Etfb, Mtx1, Atp6v0e, Slc25a3, Hspa1b, Casp3, Chchd3, Ndufv2, Ap2s1, Ezh2, Clta, Dld, Rac1, Cd36, Itpr1, Vdac2, Cltc, Ckm, Syn1, Cul2, Bcl11b, Btrc,
Ap2a2, Cdk5, Foxp1, Slc1a2, Jph2, Ap2m1, Snap25, Suz12, Syt2, Ywhag, Mog, Ppargc1a, Hsp90ab1, Grin2b, Uqcrc2, Cnp, Cdh13, Rest, Immt, Uqcrc1, Eno3, Syt1, Cpt1b, Rab3d, Sptan1,
Cenpv, Bdnf, Dnajb1, Drd2, Cox5a, Hbb-b1, Stx1b, Ubc, Ldha, Ctnnb1, Dnaja1, Pkm, Cltb, Hap1, Atp5f1d, Cavin1, Vdac1, Cacna2d1, Aoc3, Plin4, Diras2, Hadha, Stxbp1, Ndufa8, Dlst,
Asph, Ap2b1, Ldhb, Rack1, Aldoa, Chchd2, Tpm1, Grin1, Tollip, Zdhhc17, Ptges3, Sfxn3, Cmc1, Nhlrc1, Ago2, Ap2a1, Luc7l2, Usp9x, Psmc2, Tcerg1, Epm2a, Dlat, Hspa8, Hip1, Stx1a,
Cbs, Dctn1, Ndufa9, Ndufs1, Pak2, Alpl, Gnao1, Sqstm1, Atp5po, Plp1, Slc25a11
